Organism: Homo sapiens
Source: Enrichr library Rare Diseases AutoRIF ARCHS4 Predictions
Set type: genes associated with a disease
Resource: https://amp.pharm.mssm.edu/geneshot/

Genes (200):
ZC3H12A, SIGLEC9, PILRA, CLCN7, DHX58, GAK, CTSH, STAB1, TNFRSF14, PTPN1, DPP7, SIRPA, BCL3, TAP1, STAT6, FMNL1, IL10RA, CD14, LAPTM5, EMILIN2, CD4, TNFAIP2, ADORA2A, HLA-DRB1, FCER1G,
ARAP1, OSCAR, TMEM127, IFNGR2, RELB, TNFRSF1B, C1QC, RPS6KA1, CXCL16, NCKAP1L, VAV1, STK40, RAB7B, TGFB1, GRN, PSAP, RAB5C, NUCB1, ADA2, CSF1R, CD274, GPR84, MAP2K3, LGMN, HCLS1,
SBNO2, TYK2, EHD1, ICAM1, CD68, PLAUR, VSIG4, MVP, TYMP, FOLR2, ELF4, LILRB1, CCR5, SLC43A2, USF2, CCR1, C3AR1, LILRB4, PLEKHO1, CMKLR1, TMBIM1, FBRS, TOM1, ZNF710, IFI30,
GNAI2, SLC2A6, CD163, APOBR, CYTH1, PPP1R18, LILRB2, GAA, TBC1D2B, RAB35, HLA-A, NFKB1, TRIM25, SPI1, GBP2, AP5B1, MSC, MYO1G, HCK, MAN2B1, FTL, LILRB3, TYROBP, PRKCD, AMPD3,
KCNQ1, LAP3, ELL, GRAMD1A, CHST11, TLR2, SLC15A3, FCGRT, THEMIS2, NCF2, SQOR, CAPG, UNC93B1, EHBP1L1, MMP19, MOB3C, GM2A, TLN1, METRNL, IER3, TPP1, CTSS, PARP10, ITGAM, ACSL1,
PFKFB3, TRIP10, TCIRG1, RNF19B, SUN2, FLVCR2, PIK3AP1, GRINA, TNIP1, SOCS1, SOCS3, NFKB2, CTSB, NINJ1, PLEKHM2, IL1RN, CD40, MYO9B, LGALS9, PNPLA6, TRAF1, CTSZ, CYTH4, RHOG, DNM2,
CTSD, SH3BP1, C1QA, GMIP, NFKBIE, ITGAX, SRC, ARHGAP31, WDR81, LAMP1, TICAM1, PML, STXBP2, MAPKAPK2, CEBPB, LACTB, SLAMF7, VASP, SPHK1, STAT5A, PARP12, RAPGEF1, STX11, CHMP4B, HELZ2,
IRF5, CCRL2, RIN3, OGFR, ARHGEF2, MGAT1, PIK3R5, EFHD2, CYBA, PIM3, FERMT3, CREG1, KCNN4, ABCD1, LILRB5, ANXA11, CH507-9B2.1, SIGLEC1, PLEKHO2, LYN, FURIN, LITAF, NPL, NOD2, MMP9

Gene list: Rheumatoid nodulosis
